Organism: Homo sapiens
Source: Enrichr library Rummagene signatures
Set type: gene sets mined from supplementary tables of open-access papers
Resource: https://rummagene.com/

Labelled down (356):
ABCA2, ABCG1, ABHD15, ABI3, ABR, ACY3, ADAMTS17, ADAMTSL2, ADGRD1, ADGRG1, ADSS1, AFF3, AHR, AKAP6, ALDH1B1, ALDH2, ALDOC, ALOX5AP, ALPK1, ANGPT1, ANKRD27, ANKS1A, ANKS3, AQP11, ARHGAP23,
ARHGAP26, ARHGAP32, ARHGEF10L, ARHGEF12, ARHGEF5, ARL5C, ARMC7, ATG4C, ATN1, ATP2B4, ATP8A1, ATP8B4, ATXN7L1, BACE1, BAIAP3, BCL11A, BCL2L14, BFSP2, BHLHE40, BMF, BPIFC, BST1, BST2, C1QTNF1, CACNB1,
CALCOCO1, CAMKV, CAPN5, CARNS1, CASP1, CBFA2T3, CBLB, CCND2, CD79B, CD82, CD93, CDH1, CDH23, CDK6, CDKN1A, CISH, CLCN2, CLCN5, CLDN4, CLDND2, CLEC11A, CLEC12A, CMTM7, CORO2A, COX6B2,
CPA3, CPNE2, CPT1A, CRIP1, CTLA4, CTSD, CUL9, CYB561A3, CYFIP1, CYSLTR1, CYTH4, DAPK1, DAPP1, DBP, DHCR7, DHRS3, DHX58, DKKL1, DNAI4, DNAJC6, DNMT3B, DPP4, DSTYK, DTX1, DTX3,
DTX3L, EDNRA, EEF2K, EHD3, EMID1, ENPP5, ENTREP3, EPCAM, EPHA2, EPHX3, ERG, ERN1, ESR1, ETV6, FADS2, FADS3, FAM163B, FAM167A, FBP1, FBXL12, FNDC1, FOXRED2, FRMD4A, FRMD8, FRMD8P1,
GAA, GAB1, GBP1, GBP2, GBP3, GLB1L, GM2A, GNS, GPR25, GPRC5B, GPRIN3, GRIA3, GRINA, GRK3, GRM4, GRN, GTPBP2, H1-0, HAAO, HDAC4, HES1, HMGCS2, HMGN3, HSD11B1, HSDL1,
HSF2BP, ICA1, IFI44, IFIH1, IFITM2, IFITM3, IKZF4, IL10RA, IL17RB, IL2RA, IL34, IL7R, ITGA5, ITGB4, IVD, JUN, KCNK5, KCTD1, KIT, LDHAL6A, LDHAL6B, LDLR, LFNG, LIMK1, LMAN2L,
LPP, LRP1, LXN, LY6D, LYN, LYPD6B, MAML3, MAP3K8, MCOLN2, MCTP2, MCUB, METTL27, MGAT1, MGAT4A, MIB2, MPZL2, MST1R, MUC13, MYCN, MYL10, MYOF, NAXD, NCKAP5, NDRG1, NFAM1,
NFE2, NFIX, NFKBIE, NKG7, NOTCH1, NOTCH3, NPAS2, NPC1, NUDT16, OAF, OCIAD2, OGDHL, P2RY14, PADI2, PARP14, PARP8, PATZ1, PCK2, PCMTD1, PDGFRB, PDK2, PDRG1, PGAM2, PGPEP1L, PHOSPHO1,
PIK3CD, PIK3IP1, PLAC8, PLCB2, PLD4, PLEKHA7, PLIN2, PLIN3, PLXDC1, PLXDC2, PNPLA7, PPM1H, PPP1R9B, PPT1, PRKCA, PRODH, PRRG4, PTCRA, QSOX2, RAB11FIP4, RAB27A, RAB38, RAB44, RAB6B, RABL2A,
RABL2B, RAG2, RAPGEF3, RENBP, REPIN1, RGS18, RHBDF2, RHOBTB3, RIPOR2, RNASEL, RPS6KL1, RTKN, RTP4, RUNX1, RXFP1, S100A11, SCIN, SCN4B, SELL, SEMA4A, SH2B2, SLA2, SLC12A6, SLC12A7, SLC25A45,
SLC27A1, SLC29A3, SLC39A11, SLC66A3, SLC68A1, SMARCA4, SNX15, SNX30, SNX9, SOCS2, SOCS3, SP140, SP140L, SPIB, SPNS3, SPO11, SSH3, SSTR2, STARD10, STAT4, STON2, SUN2, SUSD1, SYNGR2, SYTL1,
SYTL3, TAMALIN, TAPBP, TBC1D10C, TBC1D22A, TBC1D8, TBC1D9B, TBXA2R, TCIRG1, TCN2, TERT, TGFBR3, TGIF1, TIFA, TIFAB, TK2, TM6SF1, TMC5, TMC6, TMC8, TMEM121, TMEM131, TMEM140, TMEM176A, TMEM176B,
TMEM229B, TMEM38A, TMEM50B, TNS3, TOX3, TPD52, TRIM14, TRIM46, TSC22D1, TSHZ2, TSPAN2, TSPAN31, TSPAN9, UACA, UBE2L6, UCK2, UNC93B1, USP11, VWA5A, VWCE, WDFY4, WDR13, XAF1, XBP1, YPEL2,
YPEL3, ZC3H6, ZCCHC24, ZEB2, ZFP36L2, ZNF496

Gene set: PMC8987207-DataSheet 1.xls-Fig 1G-Beta-selection DOWN
Study: PMC8987207
